regulation of cell differentiation involved in embryonic placenta development
Rattus norvegicus, Gene Ontology annotations

Any process that modulates the rate, frequency or extent of cell differentiation that contributes to the progression of the placenta over time, from its initial condition to its mature state.

Identifier: GO:0060800
Parent terms: is a regulation of cell differentiation; is a regulation of reproductive process
Regulates: regulates cell differentiation involved in embryonic placenta development
Child terms with annotated genes: negative regulation of cell differentiation involved in embryonic placenta development (1)
Aspect: biological process
Evidence codes: IEA electronic annotation; ISO sequence orthology

Genes annotated directly (3):
- Stk3 (serine/threonine kinase 3): acts upstream of or within, ISO | involved in, IEA
- Gcm1 (glial cells missing transcription factor 1): involved in, IEA; ISO
- Stk4 (serine/threonine kinase 4): acts upstream of or within, ISO | involved in, IEA

Further genes annotated to more specific terms (1):
Snai1
